Organism: Mus musculus (genes given as human orthologs)
Source: Harmonizome dataset MPO Gene-Phenotype Associations
Set type: phenotype
Association: gene-phenotype associations from phenotyping studies of knockout mice
Measurement: association by various assays depending on phenotype

Genes (17):
TCOF1 ZIC3 FGF9 DLX5 CREBBP WDR19 ZEB1 SATB2 ZIC5 DLG1 TIPARP BRD4 PHEX COL2A1 ARID5B SCHIP1 HRAS

Gene set: small premaxilla
reduced size of the anterior and interior portion of the maxilla (Mammalian Phenotype Ontology, MP_0004870)
Link: http://www.informatics.jax.org/searches/Phat.cgi?id=MP:0004870
